Organism: Mus musculus
Source: RegNetwork

Targets (3):
- Ndn (necdin, MAGE family member)
- Kat14 (lysine acetyltransferase 14)
- Kat2a (K(lysine) acetyltransferase 2A)

Regulator: Tada3 (transcriptional adaptor 3)
